# GO0060174 limb bud formation

Organism: Mus musculus
Source: miEAA, miRWalk GO mature

microRNAs (14):
mmu-miR-31-5p, mmu-miR-340-5p, mmu-miR-206-3p, mmu-miR-362-5p, mmu-miR-758-3p, mmu-miR-1a-3p, mmu-miR-425-5p, mmu-miR-324-3p, mmu-miR-7b-5p, mmu-miR-17-5p, mmu-miR-34b-5p, mmu-miR-181a-5p, mmu-miR-122-5p, mmu-miR-30e-5p
